Phenotype: resistance to chemicals: decreased (octanoic acid) (part 1 of 2)
Species: Saccharomyces cerevisiae S288C
Database: Saccharomyces Genome Database phenotype annotations
Parent terms: is a resistance to chemicals: decreased

Genes whose perturbation gives this phenotype (492):
- MVP1: null, systematic mutation set, slight to moderate growth inhibition relative to wt PMID:38419072
- CKB1: null, systematic mutation set, slight to moderate growth inhibition relative to wt PMID:38419072
- MRP7: null, systematic mutation set, slight to moderate growth inhibition relative to wt PMID:38419072
- VPS64: null, systematic mutation set, slight to moderate growth inhibition relative to wt PMID:38419072
- GET3: null, systematic mutation set, slight to moderate growth inhibition relative to wt PMID:38419072
- IRS4: null, systematic mutation set, slight to moderate growth inhibition relative to wt PMID:38419072
- LOA1: null, systematic mutation set, slight to moderate growth inhibition relative to wt PMID:38419072
- CAX4: null, systematic mutation set, slight to moderate growth inhibition relative to wt PMID:38419072
- GIN4: null, systematic mutation set, slight to moderate growth inhibition relative to wt PMID:38419072
- RSM7: null, systematic mutation set, slight to moderate growth inhibition relative to wt PMID:38419072
- VPS34: null, systematic mutation set, slight to moderate growth inhibition relative to wt PMID:38419072
- MDE1: null, systematic mutation set, slight to moderate growth inhibition relative to wt PMID:38419072
- SLG1: null, systematic mutation set, no growth observed relative to wt PMID:38419072
- URM1: null, systematic mutation set, slight to moderate growth inhibition relative to wt PMID:38419072
- RRG1: null, systematic mutation set, slight to moderate growth inhibition relative to wt PMID:38419072
- IBA57 (Iba57p): null, systematic mutation set, slight to moderate growth inhibition relative to wt PMID:38419072
- MRPL22: null, systematic mutation set, slight to moderate growth inhibition relative to wt PMID:38419072
- ARO1: null, systematic mutation set, slight to moderate growth inhibition relative to wt PMID:38419072
- SKN1: null, systematic mutation set, slight to moderate growth inhibition relative to wt PMID:38419072
- MED2: null, systematic mutation set, no growth observed relative to wt PMID:38419072
- SSZ1: null, systematic mutation set, slight to moderate growth inhibition relative to wt PMID:38419072
- RPL13B: null, systematic mutation set, slight to moderate growth inhibition relative to wt PMID:38419072
- PDA1: null, systematic mutation set, slight to moderate growth inhibition relative to wt PMID:38419072
- DMO1: null, systematic mutation set, slight to moderate growth inhibition relative to wt PMID:38419072
- BUD30: null, systematic mutation set, no growth observed relative to wt PMID:38419072
- MMS22: null, systematic mutation set, slight to moderate growth inhibition relative to wt PMID:38419072
- MRPL9: null, systematic mutation set, slight to moderate growth inhibition relative to wt PMID:38419072
- ATP10 (Atp10p): null, systematic mutation set, slight to moderate growth inhibition relative to wt PMID:38419072
- TPO1: null, classical genetics PMID:20851956
- MIR1: null, systematic mutation set, slight to moderate growth inhibition relative to wt PMID:38419072
- ARC18: null, systematic mutation set, slight to moderate growth inhibition relative to wt PMID:38419072
- VMA13: null, systematic mutation set, slight to moderate growth inhibition relative to wt PMID:38419072
- ERG28: null, systematic mutation set, no growth observed relative to wt PMID:38419072
- COA2 (Coa2p): null, systematic mutation set, slight to moderate growth inhibition relative to wt PMID:38419072
- YMR242W-A: null, systematic mutation set, slight to moderate growth inhibition relative to wt PMID:38419072
- SPO7: null, systematic mutation set, slight to moderate growth inhibition relative to wt PMID:38419072
- BUD14: null, systematic mutation set, slight to moderate growth inhibition relative to wt PMID:38419072
- VPS16: null, systematic mutation set, no growth observed relative to wt PMID:38419072
- SRB5: null, systematic mutation set, slight to moderate growth inhibition relative to wt PMID:38419072
- TDH1: null, systematic mutation set, slight to moderate growth inhibition relative to wt PMID:38419072
- BLS1: null, systematic mutation set, slight to moderate growth inhibition relative to wt PMID:38419072
- OCT1: null, systematic mutation set, slight to moderate growth inhibition relative to wt PMID:38419072
- CTK1: null, systematic mutation set, slight to moderate growth inhibition relative to wt PMID:38419072
- RNR4: null, systematic mutation set, no growth observed relative to wt PMID:38419072; null, systematic mutation set, slight to moderate growth inhibition relative to wt PMID:38419072
- EFG1: null, systematic mutation set, slight to moderate growth inhibition relative to wt PMID:38419072
- COG5: null, systematic mutation set, slight to moderate growth inhibition relative to wt PMID:38419072
- VPS69: null, systematic mutation set, slight to moderate growth inhibition relative to wt PMID:38419072
- KRE6: null, systematic mutation set, slight to moderate growth inhibition relative to wt PMID:38419072
- SNF7: null, systematic mutation set, slight to moderate growth inhibition relative to wt PMID:38419072
- MRP21: null, systematic mutation set, slight to moderate growth inhibition relative to wt PMID:38419072
- RPL21A: null, systematic mutation set, slight to moderate growth inhibition relative to wt PMID:38419072
- SYO1: null, systematic mutation set, slight to moderate growth inhibition relative to wt PMID:38419072
- GET2: null, systematic mutation set, slight to moderate growth inhibition relative to wt PMID:38419072
- HUR1: null, systematic mutation set, slight to moderate growth inhibition relative to wt PMID:38419072
- CTR9: null, systematic mutation set, slight to moderate growth inhibition relative to wt PMID:38419072
- YDR114C: null, systematic mutation set, slight to moderate growth inhibition relative to wt PMID:38419072
- XRS2: null, systematic mutation set, slight to moderate growth inhibition relative to wt PMID:38419072
- MSE1: null, systematic mutation set, slight to moderate growth inhibition relative to wt PMID:38419072
- AKR1: null, systematic mutation set, no growth observed relative to wt PMID:38419072
- ATP1: null, systematic mutation set, no growth observed relative to wt PMID:38419072
- RPL12B: null, systematic mutation set, slight to moderate growth inhibition relative to wt PMID:38419072
- QCR2: null, systematic mutation set, slight to moderate growth inhibition relative to wt PMID:38419072
- TPD3: null, systematic mutation set, slight to moderate growth inhibition relative to wt PMID:38419072
- PAR32: null, systematic mutation set, slight to moderate growth inhibition relative to wt PMID:38419072
- PMR1: null, systematic mutation set, slight to moderate growth inhibition relative to wt PMID:38419072
- OXA1: null, systematic mutation set, slight to moderate growth inhibition relative to wt PMID:38419072
- TKL1 (transketolase TKL1): null, systematic mutation set, slight to moderate growth inhibition relative to wt PMID:38419072
- NIP100: null, systematic mutation set, slight to moderate growth inhibition relative to wt PMID:38419072
- YBR196C-B: null, systematic mutation set, slight to moderate growth inhibition relative to wt PMID:38419072
- KAR3: null, systematic mutation set, slight to moderate growth inhibition relative to wt PMID:38419072
- SST2: null, systematic mutation set, slight to moderate growth inhibition relative to wt PMID:38419072
- VPS65: null, systematic mutation set, slight to moderate growth inhibition relative to wt PMID:38419072
- RIC1: null, systematic mutation set, slight to moderate growth inhibition relative to wt PMID:38419072
- RPS0B: null, systematic mutation set, slight to moderate growth inhibition relative to wt PMID:38419072
- RPN4: null, systematic mutation set, slight to moderate growth inhibition relative to wt PMID:38419072
- IES2: null, systematic mutation set, slight to moderate growth inhibition relative to wt PMID:38419072
- SPT4: null, systematic mutation set, slight to moderate growth inhibition relative to wt PMID:38419072
- ELO3: null, systematic mutation set, slight to moderate growth inhibition relative to wt PMID:38419072
- RPL2B: null, systematic mutation set, slight to moderate growth inhibition relative to wt PMID:38419072
- MRP4: null, systematic mutation set, slight to moderate growth inhibition relative to wt PMID:38419072
- PRS3: null, systematic mutation set, slight to moderate growth inhibition relative to wt PMID:38419072
- PET100 (Pet100p): null, systematic mutation set, slight to moderate growth inhibition relative to wt PMID:38419072
- COG8: null, systematic mutation set, slight to moderate growth inhibition relative to wt PMID:38419072
- STP22: null, systematic mutation set, no growth observed relative to wt PMID:38419072
- LAF1: null, systematic mutation set, slight to moderate growth inhibition relative to wt PMID:38419072
- CHL1: null, systematic mutation set, slight to moderate growth inhibition relative to wt PMID:38419072
- YCP4: null, systematic mutation set, slight to moderate growth inhibition relative to wt PMID:38419072
- PEP12: null, systematic mutation set, no growth observed relative to wt PMID:38419072
- ISW1: null, systematic mutation set, slight to moderate growth inhibition relative to wt PMID:38419072
- ADK1: null, systematic mutation set, slight to moderate growth inhibition relative to wt PMID:38419072
- THP2: null, systematic mutation set, slight to moderate growth inhibition relative to wt PMID:38419072
- BUD32: null, systematic mutation set, no growth observed relative to wt PMID:38419072
- XRN1: null, systematic mutation set, slight to moderate growth inhibition relative to wt PMID:38419072
- VPH1: null, systematic mutation set, slight to moderate growth inhibition relative to wt PMID:38419072
- RRG8: null, systematic mutation set, slight to moderate growth inhibition relative to wt PMID:38419072
- MRPL32 (mitochondrial 54S ribosomal protein bL32m MRPL32): null, systematic mutation set, slight to moderate growth inhibition relative to wt PMID:38419072
- LOC1: null, systematic mutation set, slight to moderate growth inhibition relative to wt PMID:38419072
- VMA16: null, systematic mutation set, slight to moderate growth inhibition relative to wt PMID:38419072
- MOG1: null, systematic mutation set, slight to moderate growth inhibition relative to wt PMID:38419072
- VPS20 (ESCRT-III subunit protein VPS20): null, systematic mutation set, slight to moderate growth inhibition relative to wt PMID:38419072
- SNF6 (Snf6p): null, systematic mutation set, no growth observed relative to wt PMID:38419072
- MRX14: null, systematic mutation set, slight to moderate growth inhibition relative to wt PMID:38419072
- RSM26: null, systematic mutation set, slight to moderate growth inhibition relative to wt PMID:38419072
- WAR1: null, classical genetics PMID:20851956
- VPS61: null, systematic mutation set, slight to moderate growth inhibition relative to wt PMID:38419072
- MRPL31: null, systematic mutation set, slight to moderate growth inhibition relative to wt PMID:38419072
- YLR358C: null, systematic mutation set, slight to moderate growth inhibition relative to wt PMID:38419072
- VMA9 (H(+)-transporting V0 sector ATPase subunit e): null, systematic mutation set, slight to moderate growth inhibition relative to wt PMID:38419072
- VPS1: null, systematic mutation set, slight to moderate growth inhibition relative to wt PMID:38419072
- RPS30B: null, systematic mutation set, slight to moderate growth inhibition relative to wt PMID:38419072
- SLM5: null, systematic mutation set, no growth observed relative to wt PMID:38419072
- CTF18: null, systematic mutation set, slight to moderate growth inhibition relative to wt PMID:38419072
- LDB17: null, systematic mutation set, slight to moderate growth inhibition relative to wt PMID:38419072
- ERD1 (Erd1p): null, systematic mutation set, slight to moderate growth inhibition relative to wt PMID:38419072
- ARF1 (Arf family GTPase ARF1): null, systematic mutation set, slight to moderate growth inhibition relative to wt PMID:38419072
- RPP2B: null, systematic mutation set, slight to moderate growth inhibition relative to wt PMID:38419072
- YGL188C-A: null, systematic mutation set, slight to moderate growth inhibition relative to wt PMID:38419072
- TLG2: null, systematic mutation set, slight to moderate growth inhibition relative to wt PMID:38419072
- INH1: null, systematic mutation set, slight to moderate growth inhibition relative to wt PMID:38419072
- CCR4: null, systematic mutation set, slight to moderate growth inhibition relative to wt PMID:38419072
- REG1 (protein phosphatase regulator REG1): null, systematic mutation set, slight to moderate growth inhibition relative to wt PMID:38419072
- GLY1: null, systematic mutation set, no growth observed relative to wt PMID:38419072
- YOR331C: null, systematic mutation set, no growth observed relative to wt PMID:38419072
- RRF1: null, systematic mutation set, slight to moderate growth inhibition relative to wt PMID:38419072
- VMA10: null, systematic mutation set, slight to moderate growth inhibition relative to wt PMID:38419072
- TAT1: null, systematic mutation set, slight to moderate growth inhibition relative to wt PMID:38419072
- OCH1: null, systematic mutation set, no growth observed relative to wt PMID:38419072
- VMA11: null, systematic mutation set, slight to moderate growth inhibition relative to wt PMID:38419072
- YNL134C: null, systematic mutation set, slight to moderate growth inhibition relative to wt PMID:38419072
- RPS17A: null, systematic mutation set, slight to moderate growth inhibition relative to wt PMID:38419072
- FZO1: null, systematic mutation set, slight to moderate growth inhibition relative to wt PMID:38419072
- SSN3: null, systematic mutation set, slight to moderate growth inhibition relative to wt PMID:38419072
- DOC1: null, systematic mutation set, slight to moderate growth inhibition relative to wt PMID:38419072
- YGL218W: null, systematic mutation set, slight to moderate growth inhibition relative to wt PMID:38419072
- DBP7: null, systematic mutation set, no growth observed relative to wt PMID:38419072
- PDR12: null, classical genetics PMID:20851956; null, systematic mutation set, slight to moderate growth inhibition relative to wt PMID:38419072
- POS5: null, systematic mutation set, slight to moderate growth inhibition relative to wt PMID:38419072
- UMP1: null, systematic mutation set, slight to moderate growth inhibition relative to wt PMID:38419072
- RPL35A (60S ribosomal protein uL29 RPL35A): null, systematic mutation set, slight to moderate growth inhibition relative to wt PMID:38419072
- YDJ1: null, systematic mutation set, no growth observed relative to wt PMID:38419072
- HPR1: null, systematic mutation set, slight to moderate growth inhibition relative to wt PMID:38419072
- SNT309: null, systematic mutation set, slight to moderate growth inhibition relative to wt PMID:38419072
- COQ5: null, systematic mutation set, slight to moderate growth inhibition relative to wt PMID:38419072
- BUD28: null, systematic mutation set, slight to moderate growth inhibition relative to wt PMID:38419072
- MTF2: null, systematic mutation set, slight to moderate growth inhibition relative to wt PMID:38419072
- RPH1: null, systematic mutation set, slight to moderate growth inhibition relative to wt PMID:38419072
- COQ4 (ubiquinone biosynthesis protein COQ4): null, systematic mutation set, slight to moderate growth inhibition relative to wt PMID:38419072
- GLO3: null, systematic mutation set, slight to moderate growth inhibition relative to wt PMID:38419072
- CIK1: null, systematic mutation set, slight to moderate growth inhibition relative to wt PMID:38419072
- YKL096C-B: null, systematic mutation set, slight to moderate growth inhibition relative to wt PMID:38419072
- MEH1 (Meh1p): null, systematic mutation set, slight to moderate growth inhibition relative to wt PMID:38419072
- COA3: null, systematic mutation set, slight to moderate growth inhibition relative to wt PMID:38419072
- MDJ1: null, systematic mutation set, no growth observed relative to wt PMID:38419072
- PET8 (Pet8p): null, systematic mutation set, slight to moderate growth inhibition relative to wt PMID:38419072
- ATP15: null, systematic mutation set, slight to moderate growth inhibition relative to wt PMID:38419072
- RSM27: null, systematic mutation set, slight to moderate growth inhibition relative to wt PMID:38419072
- VMA7: null, systematic mutation set, slight to moderate growth inhibition relative to wt PMID:38419072
- TRP2: null, systematic mutation set, no growth observed relative to wt PMID:38419072
- TPS2: null, systematic mutation set, slight to moderate growth inhibition relative to wt PMID:38419072
- OPI3: null, systematic mutation set, slight to moderate growth inhibition relative to wt PMID:38419072
- VMA2 (H(+)-transporting V1 sector ATPase subunit B): null, systematic mutation set, slight to moderate growth inhibition relative to wt PMID:38419072
- EST1: null, systematic mutation set, slight to moderate growth inhibition relative to wt PMID:38419072
- PEP8: null, systematic mutation set, slight to moderate growth inhibition relative to wt PMID:38419072
- DNF2: null, systematic mutation set, no growth observed relative to wt PMID:38419072
- SIT4: null, systematic mutation set, slight to moderate growth inhibition relative to wt PMID:38419072
- RPE1: null, systematic mutation set, slight to moderate growth inhibition relative to wt PMID:38419072
- OAR1: null, systematic mutation set, slight to moderate growth inhibition relative to wt PMID:38419072
- CDC55: null, systematic mutation set, slight to moderate growth inhibition relative to wt PMID:38419072
- ATP22: null, systematic mutation set, no growth observed relative to wt PMID:38419072
- EAP1: null, systematic mutation set, slight to moderate growth inhibition relative to wt PMID:38419072
- ELP3: null, systematic mutation set, slight to moderate growth inhibition relative to wt PMID:38419072
- ARP5: null, systematic mutation set, slight to moderate growth inhibition relative to wt PMID:38419072
- RPL8A: null, systematic mutation set, slight to moderate growth inhibition relative to wt PMID:38419072
- TRP1: null, systematic mutation set, no growth observed relative to wt PMID:38419072
- VPS52: null, systematic mutation set, slight to moderate growth inhibition relative to wt PMID:38419072
- MCT1: null, systematic mutation set, slight to moderate growth inhibition relative to wt PMID:38419072
- PDX3: null, systematic mutation set, slight to moderate growth inhibition relative to wt PMID:38419072
- UME6 (DNA-binding transcriptional regulator UME6): null, systematic mutation set, slight to moderate growth inhibition relative to wt PMID:38419072
- GAL11: null, systematic mutation set, no growth observed relative to wt PMID:38419072
- RIB4: null, systematic mutation set, no growth observed relative to wt PMID:38419072
- CDC73: null, systematic mutation set, slight to moderate growth inhibition relative to wt PMID:38419072
- LYS20: null, systematic mutation set, slight to moderate growth inhibition relative to wt PMID:38419072
- TRP3: null, systematic mutation set, slight to moderate growth inhibition relative to wt PMID:38419072
- SIW14: null, systematic mutation set, slight to moderate growth inhibition relative to wt PMID:38419072
- PEX12 (ubiquitin-protein ligase peroxin 12): null, systematic mutation set, slight to moderate growth inhibition relative to wt PMID:38419072
- COX7: null, systematic mutation set, slight to moderate growth inhibition relative to wt PMID:38419072
- MRPL10: null, systematic mutation set, slight to moderate growth inhibition relative to wt PMID:38419072
- YPT6: null, systematic mutation set, slight to moderate growth inhibition relative to wt PMID:38419072
- ARC1 (Arc1p): null, systematic mutation set, slight to moderate growth inhibition relative to wt PMID:38419072
- PEP3: null, systematic mutation set, slight to moderate growth inhibition relative to wt PMID:38419072
- MRPL23 (mitochondrial 54S ribosomal protein uL13m MRPL23): null, systematic mutation set, slight to moderate growth inhibition relative to wt PMID:38419072
- YGR160W: null, systematic mutation set, slight to moderate growth inhibition relative to wt PMID:38419072
- RPS7A: null, systematic mutation set, slight to moderate growth inhibition relative to wt PMID:38419072
- CEM1: null, systematic mutation set, slight to moderate growth inhibition relative to wt PMID:38419072
- MEF1: null, systematic mutation set, slight to moderate growth inhibition relative to wt PMID:38419072
- MAP1 (methionine aminopeptidase MAP1): null, systematic mutation set, no growth observed relative to wt PMID:38419072
- ALF1: null, systematic mutation set, slight to moderate growth inhibition relative to wt PMID:38419072
- MTG1: null, systematic mutation set, slight to moderate growth inhibition relative to wt PMID:38419072
- IFM1: null, systematic mutation set, slight to moderate growth inhibition relative to wt PMID:38419072
- HOC1: null, systematic mutation set, slight to moderate growth inhibition relative to wt PMID:38419072
- DOA4: null, systematic mutation set, slight to moderate growth inhibition relative to wt PMID:38419072
- MRPL17: null, systematic mutation set, slight to moderate growth inhibition relative to wt PMID:38419072
- LDB19: null, systematic mutation set, slight to moderate growth inhibition relative to wt PMID:38419072
- SPT7: null, systematic mutation set, slight to moderate growth inhibition relative to wt PMID:38419072
- ARD1: null, systematic mutation set, slight to moderate growth inhibition relative to wt PMID:38419072
- GND1: null, systematic mutation set, slight to moderate growth inhibition relative to wt PMID:38419072
- TOM5 (Tom5p): null, systematic mutation set, slight to moderate growth inhibition relative to wt PMID:38419072
- SEC66: null, systematic mutation set, slight to moderate growth inhibition relative to wt PMID:38419072
- RML2 (mitochondrial 54S ribosomal protein uL2m RML2): null, systematic mutation set, slight to moderate growth inhibition relative to wt PMID:38419072
- TSC3: null, systematic mutation set, slight to moderate growth inhibition relative to wt PMID:38419072
- PRO1: null, systematic mutation set, no growth observed relative to wt PMID:38419072
- YER084W: null, systematic mutation set, slight to moderate growth inhibition relative to wt PMID:38419072
- RGP1: null, systematic mutation set, slight to moderate growth inhibition relative to wt PMID:38419072
- SWS2: null, systematic mutation set, slight to moderate growth inhibition relative to wt PMID:38419072
- YGR219W: null, systematic mutation set, slight to moderate growth inhibition relative to wt PMID:38419072
- VPS27 (ESCRT-0 subunit protein VPS27): null, systematic mutation set, slight to moderate growth inhibition relative to wt PMID:38419072
- BUD25: null, systematic mutation set, slight to moderate growth inhibition relative to wt PMID:38419072
- COX6: null, systematic mutation set, slight to moderate growth inhibition relative to wt PMID:38419072
- CBP3: null, systematic mutation set, slight to moderate growth inhibition relative to wt PMID:38419072
- MRH4: null, systematic mutation set, slight to moderate growth inhibition relative to wt PMID:38419072
- BST1: null, systematic mutation set, slight to moderate growth inhibition relative to wt PMID:38419072
- BRE5: null, systematic mutation set, slight to moderate growth inhibition relative to wt PMID:38419072
- PFK2: null, systematic mutation set, no growth observed relative to wt PMID:38419072
- RSM19: null, systematic mutation set, no growth observed relative to wt PMID:38419072
- EMI1: null, systematic mutation set, slight to moderate growth inhibition relative to wt PMID:38419072
- YGL024W: null, systematic mutation set, no growth observed relative to wt PMID:38419072
- KAP123: null, systematic mutation set, slight to moderate growth inhibition relative to wt PMID:38419072
- RPL16B: null, systematic mutation set, slight to moderate growth inhibition relative to wt PMID:38419072
- SIN3: null, systematic mutation set, slight to moderate growth inhibition relative to wt PMID:38419072
- SSO1: null, systematic mutation set, slight to moderate growth inhibition relative to wt PMID:38419072
- MHR1: null, systematic mutation set, slight to moderate growth inhibition relative to wt PMID:38419072
- ATG20 (Atg20p): null, systematic mutation set, slight to moderate growth inhibition relative to wt PMID:38419072
- UBP3: null, systematic mutation set, slight to moderate growth inhibition relative to wt PMID:38419072
- RSM18: null, systematic mutation set, slight to moderate growth inhibition relative to wt PMID:38419072
- YBR209W: null, systematic mutation set, slight to moderate growth inhibition relative to wt PMID:38419072
- MGM1: null, systematic mutation set, slight to moderate growth inhibition relative to wt PMID:38419072
- FAR10: null, systematic mutation set, slight to moderate growth inhibition relative to wt PMID:38419072
- IDH2: null, systematic mutation set, slight to moderate growth inhibition relative to wt PMID:38419072
- PSD1: null, systematic mutation set, slight to moderate growth inhibition relative to wt PMID:38419072
- ILV1: null, systematic mutation set, slight to moderate growth inhibition relative to wt PMID:38419072
- VPS3: null, systematic mutation set, slight to moderate growth inhibition relative to wt PMID:38419072
- RPS21B: null, systematic mutation set, slight to moderate growth inhibition relative to wt PMID:38419072
- MRF1: null, systematic mutation set, slight to moderate growth inhibition relative to wt PMID:38419072
- BUD27: null, systematic mutation set, slight to moderate growth inhibition relative to wt PMID:38419072
- PAU2: null, systematic mutation set, slight to moderate growth inhibition relative to wt PMID:38419072
- NAM2: null, systematic mutation set, slight to moderate growth inhibition relative to wt PMID:38419072
